# primary ciliary dyskinesia 43

Organism: Saccharomyces cerevisiae S288C
Source: Alliance of Genome Resources disease annotations
Evidence codes: IEA electronic annotation

A primary ciliary dyskinesia characterized by reduced generation of multiple motile cilia, onset of respiratory insufficiency soon after birth, recurrent upper and lower respiratory infections,variable infertility, and laterality defects in about half of patients that has material basis in heterozygous mutation in FOXJ1 on chromosome 17q25.1.

Associated genes (1):
- HCM1 (Hcm1p): implicated via orthology, IEA based on FOXJ1 (Hsa), Foxj1 (Mmu)

Identifier: DOID:0111856
Synonyms: CILD43; FOXJ1-RELATED DISORDER; primary ciliary dyskinesia 43 with or without situs inversus
Parent terms: is a autosomal dominant disease; is a primary ciliary dyskinesia
